Organism: Homo sapiens
Source: Harmonizome dataset GO Molecular Function Annotations 2015
Set type: molecular function

Genes (92):
MAN2C1, HYAL2, MOGS, ACER2, GLB1L2, GLB1L, MAN2B1, HPSE2, EDEM3, FUCA2, ACER1, AGL, IDUA, ABHD10, GBA3, MAN2A2, KL, CHIA, CHID1, GBA1, ADPRS, LCT, GNE, NAGA, NEU2,
LYZL2, LYG2, LYZ, MAN1A1, SPAM1, HPSE, KLB, OGA, MANEA, CEMIP, PHKA1, HEXB, GBE1, MAN2B2, GLB1L3, ENGASE, TREH, MAN2A1, OTOG, OVGP1, EDEM1, PHKB, EDEM2, HEXA, ACER3,
GANC, HYAL3, HEXD, CD44, NEU3, GUSB, LCTL, LYG1, PARG, CHI3L1, LYZL4, GBA2, CHIT1, MAN1B1, SI, GALC, CTBS, AMY2B, HYAL1, NAGLU, SPACA3, GANAB, HYAL4, GAA, MGAM,
MYORG, GLA, LYZL6, MANBA, LYZL1, NEU1, NAGPA, NEU4, GM2A, MAN1A2, CHI3L2, GLB1, MAN1C1, FUCA1, LOC100653061, PHKA2, AMY2A

Gene list: hydrolase activity, hydrolyzing o-glycosyl compounds
Catalysis of the hydrolysis of any O-glycosyl bond. (Gene Ontology, GO_0004553)
Link: http://amigo.geneontology.org/amigo/term/GO:0004553
